microRNA set: negative regulation of calcium-mediated signaling
Species: Homo sapiens
Database: miEAA, miRPathDB GO Biological process mature

microRNAs (4):
- hsa-let-7c-3p
- hsa-miR-1-3p
- hsa-miR-1246
- hsa-miR-196b-5p
